Organism: Homo sapiens
Source: Gene Ontology annotations
Aspect: biological process
Evidence codes: IC inferred by curator

Genes annotated directly (1):
- ZFPM1 (zinc finger protein, FOG family member 1): involved in, IC PMID:21646796

Further genes annotated to more specific terms (13):
IL6ST, IL6R, MTOR, BATF, SLAMF6, IL6, IRF4, TBX21, SOCS3, JAK1, STAT3, LY9, SPN

GO term: T-helper cell lineage commitment
The process in which a CD4-positive, alpha-beta T cell becomes committed to becoming a T-helper cell, a CD4-positive, alpha-beta T cell specialized to promote various immunological processes.
Identifier: GO:0002295
Synonyms: T-helper cell fate commitment
Parent terms: is a CD4-positive, alpha-beta T cell lineage commitment; part of T-helper cell differentiation
Child terms with annotated genes: T-helper 1 cell lineage commitment (3); T-helper 17 cell lineage commitment (10)
